Organism: Caenorhabditis elegans
Source: Gene Ontology annotations
Aspect: biological process
Evidence codes: IGI genetic interaction; IMP mutant phenotype

Genes annotated directly (5):
- fsn-1 (F-box/SPRY domain-containing protein 1): involved in, IGI with dlk-1 PMID:24810406; IGI with dlk-1, ppm-2 PMID:24810406; IGI with ppm-2 PMID:24810406
- rpm-1 (E3 ubiquitin-protein ligase rpm-1): involved in, IMP PMID:24810406
- unc-119 (Protein unc-119): involved in, IMP PMID:11641230
- ppm-2 (putative protein phosphatase 2C T23F11.1): involved in, IGI with dlk-1 PMID:24810406; IGI with dlk-1, flp-6 PMID:24810406; IGI with dlk-1, glo-4 PMID:24810406; IGI with fsn-1 PMID:24810406; 2 more
- glo-4 (X-linked retinitis pigmentosa GTPase regulator homolog): involved in, IGI with dlk-1, ppm-2 PMID:24810406; IGI with ppm-2 PMID:24810406

Further genes annotated to more specific terms (5):
clec-38 efa-6 slt-1 unc-40 vhp-1

GO term: negative regulation of axon extension
Any process that stops, prevents, or reduces the frequency, rate or extent of axon outgrowth.
Identifier: GO:0030517
Synonyms: down regulation of axon extension; down-regulation of axon extension; downregulation of axon extension
Parent terms: is a negative regulation of cell growth; is a regulation of axon extension; is a negative regulation of developmental growth; is a negative regulation of axonogenesis
Regulates: negatively regulates axon extension
Child terms with annotated genes: negative regulation of axon extension involved in regeneration (3); negative regulation of axon extension involved in axon guidance (4)
